Transcription factor: BACH2 (BACH transcriptional regulator 2)
Species: Homo sapiens
Database: ChEA3, GTEx co-expression library
Content: the 300 genes whose expression follows the factor's most closely across GTEx samples

Co-expressed genes (300):
GATAD2B WHAMM RICTOR NFATC1 RC3H1 ZHX2 LINC02035 SSH2 MAP2K7 IRAK2 NRF1 PVRIG ZNF592 TMCO1 KDM7A CXCR6 RAB1A KAT6A ZXDC TCEAL8 CRTC2 CNOT6L ARPC1A XRN1 SPSB3
USP24 FOXJ2 SESN1 STAC3 C2orf68 KLHL41 FAM13A-AS1 MSL2 MYF6 RPS6KA3 SP4 CDK5RAP1 CLTA ASB16 RNF123 PRKCQ ZBTB44 HSPBAP1 PRECSIT GUCA1B HECA KBTBD2 CACNG6 LBX1 ANKRD23
RYR1 BICRA HJV MYO18A TMOD4 PNRC1 MYOZ1 KANSL2 DENND4B USF3 FHL3 EPC1 AMPD1 NEB LSMEM1 LINGO4 ZCCHC2 LINC01372 TNNC2 BRD4 MYBPC1 CDK11B RASA2 PIK3IP1 PRDM10
RPUSD4 CANX LRRC30 RAPSN PIK3IP1-DT TNNI2 TWF1 SMIM15 CLTC DIAPH1 SPTB ANKRD39 UBR2 TRIM72 RIF1 JSRP1 CHRNA10 CACNA1S TNNT3 FOXJ3 CAPN3 SLC36A2 BEST3 YIPF7 JPH1
ATG2A TRIM52-AS1 FOXO3 IKZF5 TBC1D17 SMTNL1 CNNM3-DT ZNF7 KPNA1 MYL11 MYBPC2 CECR2 SRP14 CASQ1 PYGM PGPEP1L RSBN1 ACVR2B-AS1 TRDN MSS51 UCP3 AXIN1 PHTF2 DUSP29 AGO4
DNASE1L1 ARRDC2 DDI2 DUSP13B TNRC6B ZBTB43 RAB12 LGR5 RAPGEF1 ART1 ASB8 MYL1 ILKAP IL6R RCSD1 RAF1 PPP1R27 MAU2 LMOD3 FCRL1 MORC3 EMSY SMTNL2 TTN KCNJ12
TMCC1 PCIF1 TTC21B MAPK12 SH2D1B HSBP1 SH2B2 CUTC MYF5 TNKS2 N4BP2L1 TXLNB ITK CDH15 PDCD6 PPDPFL RBM33 TEAD4 PANK4 DAD1 USF1 YY1AP1 ENO3 SLN APBA3
OPTN CDKAL1 SAFB RAD23A IL16 TTC13 LINC02541 OSBPL6 SMG1 DTD2 CDK11A PRDM15 CKM RASA4 POLG ARL1 KLHL40 LINC00926 PCF11 KCNA7 TMEM140 UNKL SNORD62B TUT4 CACNG1
CHRNB1 SEPTIN2 DDX59 PHKG1 USP38 ZC3H6 CNNM3 LINC02421 TMX2 HYPK CHRND MAP3K14 CEP68 USP13 KLHL24 IDI2 ATP2A1 MAN2A2 ZNF276 ZNF865 C9orf72 P2RX5 TBC1D15 MPV17 BACH1
EIF4G2 NODAL COMMD8 MYPN POLR3E UBOX5 TFEB ITIH6 PDZD11 YWHAQ AKIRIN2 CLCN1 MRLN BIN1 CYB5R1 NRAP SLC8A3 TMEM38A TRIM7 RANBP10 TBCA LINC00402 MEF2D NIBAN3 IL24
AP2M1 KLHL33 RASA4B CNBP G6PC3 YBX3 XIRP2 AMPD3 SCN4A C8orf48 POPDC3 MIF4GD NFATC3 ASB5 ZNF831 INPP5D NPIPB4 TPM3 KCNJ11 IFT70B CCDC22 SLC16A10 ERH TNNT1 BCL6
DEDD PHF20 C10orf71 SLC25A6 TNNI1 NEU3 CTLA4 MAP3K2 MAFA TOM1 MANBAL LINC01563 FEM1A SCHIP1 KLHL34 SMG1P3 NFX1 NLRC3 OBSCN CETN2 CD6 CCDC90B HOXC-AS1 MRPL23-AS1 RNF166
